Compound: clonidine
Species: Rattus norvegicus
Database: DrugCentral

Targets (8):
- Adra2b (adrenoceptor alpha 2B): pKi 8.08; gpcr
- Adra1a (adrenoceptor alpha 1A): pKd 6.59; gpcr
- Adra2a (adrenoceptor alpha 2A): pKi 9.41; gpcr
- Adra1b (adrenoceptor alpha 1B): pKi 5.99; gpcr
- Htr1a (5-hydroxytryptamine receptor 1A): pIC50 5.27; gpcr
- Adra2c (adrenoceptor alpha 2C): pKi 8.82; gpcr
- Nisch (nischarin): pKi 6.95; unclassified
- Adra1d (adrenoceptor alpha 1D): agonist; pKi 6.9; gpcr
